Organism: Homo sapiens
Source: TransmiR v3, literature

Activated microRNAs (2):
- hsa-mir-433: PMID 18776219
- hsa-mir-127: PMID 18776219

Transcription factor: ESRRG (estrogen related receptor gamma)
